Organism: Mus musculus
Source: miEAA, miRTarBase mature

microRNAs (1):
mmu-miR-155-3p

microRNA set: Dnajb2
